Organism: Homo sapiens
Source: DSigDB
Evidence: PubChem bioassay activity

Targets (6):
- TNNT2 (troponin T2, cardiac type)
- NFE2L2 (NFE2 like bZIP transcription factor 2): Potency 33.1049 uM; Ratio Potency (uM) 33.1049 uM
- TDP1 (tyrosyl-DNA phosphodiesterase 1): Potency 12.5893 uM
- TNNC1 (troponin C1, slow skeletal and cardiac type)
- NR3C1 (nuclear receptor subfamily 3 group C member 1): Potency 10.5608 uM
- TNNI3 (troponin I3, cardiac type)

Compound: PREGNENOLONE CARBONITRILE
